microRNA set: Signaling pathways regulating pluripotency of stem cells (part 1 of 2)
Species: Homo sapiens
Database: miEAA, KEGG mature

microRNAs (1778):
hsa-miR-655-5p, hsa-miR-548ah-3p, hsa-miR-6873-3p, hsa-miR-548am-5p, hsa-miR-190a-3p, hsa-miR-6715b-5p, hsa-miR-606, hsa-miR-3913-3p, hsa-miR-6831-5p, hsa-miR-493-3p, hsa-miR-5187-3p, hsa-miR-98-3p, hsa-miR-3924, hsa-miR-4254, hsa-miR-3183, hsa-miR-548b-5p, hsa-miR-1183, hsa-miR-373-3p, hsa-miR-5692c, hsa-miR-6732-3p, hsa-miR-7845-5p, hsa-miR-620, hsa-miR-875-5p, hsa-miR-4780, hsa-miR-933,
hsa-miR-4324, hsa-miR-548z, hsa-miR-4731-5p, hsa-miR-4644, hsa-miR-7106-5p, hsa-miR-548as-3p, hsa-miR-378h, hsa-miR-320b, hsa-miR-5004-3p, hsa-miR-4262, hsa-miR-4425, hsa-miR-4723-5p, hsa-miR-612, hsa-miR-1914-5p, hsa-miR-514a-5p, hsa-miR-496, hsa-miR-6748-5p, hsa-miR-1324, hsa-miR-491-5p, hsa-miR-487b-5p, hsa-miR-9-5p, hsa-miR-548e-3p, hsa-miR-100-5p, hsa-miR-34c-3p, hsa-miR-3650,
hsa-miR-7855-5p, hsa-miR-5583-3p, hsa-miR-6792-5p, hsa-miR-1537-3p, hsa-miR-519a-3p, hsa-miR-3929, hsa-miR-3192-5p, hsa-miR-371b-3p, hsa-miR-367-5p, hsa-miR-492, hsa-miR-340-5p, hsa-miR-3664-3p, hsa-miR-30d-3p, hsa-miR-5002-3p, hsa-miR-548az-3p, hsa-miR-590-5p, hsa-miR-6085, hsa-miR-34a-3p, hsa-miR-212-3p, hsa-miR-4706, hsa-miR-520g-5p, hsa-miR-3942-5p, hsa-miR-5590-5p, hsa-miR-4728-3p, hsa-miR-4296,
hsa-miR-518f-3p, hsa-miR-33a-3p, hsa-miR-4710, hsa-miR-650, hsa-miR-877-3p, hsa-miR-510-5p, hsa-miR-4455, hsa-miR-449a, hsa-miR-6883-5p, hsa-miR-4705, hsa-miR-4273, hsa-miR-4739, hsa-miR-6764-3p, hsa-miR-6769b-3p, hsa-miR-4668-5p, hsa-miR-7113-5p, hsa-miR-335-5p, hsa-miR-412-3p, hsa-miR-7849-3p, hsa-miR-6762-3p, hsa-miR-652-3p, hsa-miR-766-5p, hsa-miR-1277-5p, hsa-miR-519d-3p, hsa-miR-1321,
hsa-miR-4464, hsa-miR-483-5p, hsa-miR-106a-3p, hsa-miR-4676-3p, hsa-miR-23a-3p, hsa-miR-3618, hsa-miR-190a-5p, hsa-miR-4756-3p, hsa-miR-8082, hsa-miR-3187-5p, hsa-miR-449b-3p, hsa-miR-8062, hsa-miR-26b-3p, hsa-miR-181b-3p, hsa-miR-4478, hsa-miR-429, hsa-miR-3661, hsa-miR-3138, hsa-miR-4720-3p, hsa-miR-6769b-5p, hsa-miR-6833-3p, hsa-miR-329-5p, hsa-miR-18a-5p, hsa-miR-561-5p, hsa-miR-5003-5p,
hsa-miR-526a-5p, hsa-miR-4725-5p, hsa-miR-4277, hsa-miR-5584-5p, hsa-miR-508-5p, hsa-miR-204-3p, hsa-miR-361-5p, hsa-miR-3655, hsa-miR-2117, hsa-miR-664b-3p, hsa-miR-501-5p, hsa-miR-6874-3p, hsa-miR-450a-1-3p, hsa-miR-5590-3p, hsa-miR-6728-3p, hsa-miR-3194-3p, hsa-miR-513c-3p, hsa-miR-646, hsa-miR-548h-3p, hsa-miR-6800-3p, hsa-miR-6800-5p, hsa-miR-6843-3p, hsa-miR-23b-5p, hsa-miR-7158-5p, hsa-miR-4756-5p,
hsa-miR-6797-5p, hsa-miR-3159, hsa-miR-6715a-3p, hsa-miR-34c-5p, hsa-miR-134-3p, hsa-miR-298, hsa-miR-6836-3p, hsa-miR-3689d, hsa-miR-3196, hsa-miR-4517, hsa-miR-5700, hsa-miR-302c-3p, hsa-miR-5010-3p, hsa-miR-324-3p, hsa-miR-215-5p, hsa-miR-6872-5p, hsa-miR-7-2-3p, hsa-miR-150-5p, hsa-miR-3920, hsa-miR-5683, hsa-miR-3119, hsa-miR-504-3p, hsa-miR-4778-5p, hsa-miR-634, hsa-let-7f-5p,
hsa-miR-126-5p, hsa-miR-564, hsa-miR-1276, hsa-miR-6516-5p, hsa-miR-6804-3p, hsa-miR-764, hsa-miR-3692-5p, hsa-miR-8052, hsa-miR-3685, hsa-miR-4681, hsa-miR-6077, hsa-miR-5580-5p, hsa-miR-7109-5p, hsa-miR-4418, hsa-miR-873-5p, hsa-miR-485-5p, hsa-miR-1912-3p, hsa-miR-520c-5p, hsa-let-7f-1-3p, hsa-miR-6758-3p, hsa-miR-449c-5p, hsa-miR-320c, hsa-miR-892c-3p, hsa-miR-135b-5p, hsa-miR-380-3p,
hsa-miR-5001-3p, hsa-miR-6885-5p, hsa-miR-4763-3p, hsa-miR-548x-3p, hsa-miR-1908-5p, hsa-miR-450a-5p, hsa-miR-6888-5p, hsa-miR-6510-5p, hsa-miR-7844-5p, hsa-miR-6786-5p, hsa-miR-337-3p, hsa-miR-300, hsa-miR-125a-3p, hsa-miR-129-1-3p, hsa-miR-8485, hsa-miR-6838-5p, hsa-miR-1238-3p, hsa-miR-199b-3p, hsa-miR-548h-5p, hsa-miR-4738-3p, hsa-miR-4659a-3p, hsa-miR-6853-3p, hsa-miR-1231, hsa-miR-6810-3p, hsa-miR-6890-3p,
hsa-miR-3121-3p, hsa-miR-98-5p, hsa-miR-331-3p, hsa-miR-6893-5p, hsa-miR-3175, hsa-miR-7159-3p, hsa-miR-346, hsa-miR-2276-5p, hsa-miR-7113-3p, hsa-miR-148a-3p, hsa-miR-937-5p, hsa-miR-3935, hsa-miR-6818-5p, hsa-miR-5580-3p, hsa-miR-3691-3p, hsa-miR-6858-5p, hsa-miR-6798-5p, hsa-miR-495-3p, hsa-miR-548ap-3p, hsa-miR-3153, hsa-miR-548au-5p, hsa-miR-3689b-3p, hsa-miR-548j-5p, hsa-miR-5087, hsa-miR-3144-3p,
hsa-miR-518a-3p, hsa-miR-4685-3p, hsa-miR-8055, hsa-miR-185-3p, hsa-miR-6859-3p, hsa-miR-197-5p, hsa-miR-199b-5p, hsa-miR-370-5p, hsa-miR-548t-3p, hsa-miR-539-5p, hsa-miR-4775, hsa-miR-7155-5p, hsa-miR-7156-3p, hsa-miR-3157-5p, hsa-miR-142-5p, hsa-miR-6864-5p, hsa-miR-4474-5p, hsa-miR-4779, hsa-miR-513b-5p, hsa-miR-1281, hsa-miR-6727-5p, hsa-miR-548ar-5p, hsa-miR-4318, hsa-miR-92b-5p, hsa-miR-1295b-5p,
hsa-miR-6765-5p, hsa-miR-4691-5p, hsa-miR-4685-5p, hsa-miR-6083, hsa-miR-181c-3p, hsa-miR-541-3p, hsa-miR-6765-3p, hsa-miR-4261, hsa-miR-8060, hsa-miR-6876-5p, hsa-miR-627-3p, hsa-miR-92b-3p, hsa-miR-4306, hsa-miR-6820-3p, hsa-miR-4525, hsa-miR-6812-5p, hsa-miR-7112-3p, hsa-miR-20b-5p, hsa-miR-663a, hsa-miR-550a-3-5p, hsa-miR-769-5p, hsa-miR-7108-5p, hsa-miR-4682, hsa-miR-4251, hsa-miR-155-5p,
hsa-miR-654-5p, hsa-miR-193a-3p, hsa-miR-3927-3p, hsa-miR-5589-3p, hsa-miR-548ba, hsa-miR-4514, hsa-miR-4292, hsa-miR-508-3p, hsa-miR-4768-3p, hsa-miR-15a-5p, hsa-miR-146a-5p, hsa-miR-6132, hsa-miR-7975, hsa-miR-4755-3p, hsa-miR-6816-3p, hsa-miR-3688-3p, hsa-miR-4483, hsa-miR-6787-5p, hsa-miR-381-3p, hsa-miR-130b-5p, hsa-miR-20b-3p, hsa-miR-6504-3p, hsa-miR-4793-5p, hsa-miR-4675, hsa-miR-6832-3p,
hsa-miR-939-3p, hsa-miR-148b-5p, hsa-miR-203b-3p, hsa-miR-2276-3p, hsa-miR-582-5p, hsa-miR-25-3p, hsa-let-7i-5p, hsa-miR-1910-3p, hsa-miR-5571-3p, hsa-miR-4258, hsa-miR-6747-5p, hsa-miR-885-5p, hsa-miR-4268, hsa-miR-548m, hsa-miR-658, hsa-miR-5585-5p, hsa-miR-6857-5p, hsa-miR-6794-3p, hsa-miR-4662b, hsa-miR-4692, hsa-miR-3689a-3p, hsa-miR-15b-3p, hsa-miR-487a-5p, hsa-miR-1273h-5p, hsa-miR-4718,
hsa-miR-638, hsa-miR-548p, hsa-miR-6849-3p, hsa-miR-4708-3p, hsa-miR-676-3p, hsa-miR-374c-5p, hsa-miR-4508, hsa-miR-345-3p, hsa-miR-759, hsa-miR-486-5p, hsa-miR-6846-3p, hsa-miR-4695-3p, hsa-miR-30c-1-3p, hsa-miR-5196-5p, hsa-miR-515-5p, hsa-miR-944, hsa-miR-548an, hsa-miR-376c-3p, hsa-miR-4669, hsa-miR-302f, hsa-miR-4713-5p, hsa-miR-6842-5p, hsa-miR-6838-3p, hsa-miR-520a-3p, hsa-miR-1249-5p,
hsa-miR-152-5p, hsa-miR-3140-5p, hsa-miR-5586-3p, hsa-miR-4269, hsa-miR-6764-5p, hsa-miR-384, hsa-miR-6802-5p, hsa-miR-3171, hsa-miR-129-5p, hsa-miR-1197, hsa-miR-1246, hsa-miR-218-5p, hsa-miR-339-5p, hsa-miR-4531, hsa-miR-4430, hsa-miR-6835-3p, hsa-miR-372-5p, hsa-miR-3672, hsa-miR-3065-5p, hsa-miR-548ab, hsa-miR-1252-3p, hsa-miR-199a-3p, hsa-miR-6851-5p, hsa-miR-6834-5p, hsa-miR-548as-5p,
hsa-miR-3974, hsa-miR-3620-3p, hsa-miR-216b-5p, hsa-miR-455-3p, hsa-miR-6783-3p, hsa-miR-449b-5p, hsa-miR-223-3p, hsa-miR-2467-5p, hsa-miR-1193, hsa-let-7a-5p, hsa-miR-4693-3p, hsa-miR-18b-3p, hsa-miR-6781-3p, hsa-miR-548ae-5p, hsa-miR-1255b-2-3p, hsa-miR-597-5p, hsa-miR-183-5p, hsa-miR-1296-5p, hsa-miR-193b-3p, hsa-miR-1293, hsa-miR-4535, hsa-miR-1199-3p, hsa-miR-367-3p, hsa-miR-519b-3p, hsa-miR-6791-5p,
hsa-miR-6895-5p, hsa-miR-548az-5p, hsa-miR-622, hsa-miR-6804-5p, hsa-miR-3660, hsa-miR-200c-5p, hsa-miR-145-3p, hsa-miR-6737-5p, hsa-miR-4733-3p, hsa-miR-6756-5p, hsa-miR-6733-3p, hsa-miR-29b-1-5p, hsa-miR-328-5p, hsa-miR-1185-1-3p, hsa-miR-221-3p, hsa-miR-7110-3p, hsa-miR-562, hsa-miR-2682-5p, hsa-miR-6130, hsa-miR-520b-3p, hsa-miR-4289, hsa-miR-301a-3p, hsa-miR-578, hsa-miR-5192, hsa-miR-25-5p,
hsa-miR-4496, hsa-miR-671-5p, hsa-miR-891b, hsa-miR-6884-5p, hsa-miR-6742-5p, hsa-miR-126-3p, hsa-miR-665, hsa-miR-33b-5p, hsa-miR-7156-5p, hsa-miR-4761-5p, hsa-miR-2110, hsa-miR-6739-3p, hsa-miR-3927-5p, hsa-miR-548ax, hsa-miR-548ag, hsa-miR-330-5p, hsa-miR-423-3p, hsa-miR-574-3p, hsa-miR-512-3p, hsa-miR-4323, hsa-miR-548aw, hsa-miR-6785-5p, hsa-miR-96-3p, hsa-miR-448, hsa-miR-203a-3p,
hsa-miR-524-5p, hsa-miR-3173-3p, hsa-miR-3648, hsa-miR-153-5p, hsa-miR-376a-5p, hsa-miR-6836-5p, hsa-miR-6755-3p, hsa-miR-6074, hsa-miR-548f-3p, hsa-miR-4665-5p, hsa-miR-6786-3p, hsa-miR-4793-3p, hsa-miR-657, hsa-miR-607, hsa-miR-935, hsa-miR-2355-5p, hsa-miR-6775-5p, hsa-miR-548aj-5p, hsa-miR-378e, hsa-miR-641, hsa-miR-4725-3p, hsa-miR-6879-5p, hsa-miR-3622b-3p, hsa-miR-4765, hsa-miR-4659b-5p,
hsa-miR-425-5p, hsa-miR-6751-5p, hsa-miR-4458, hsa-miR-6806-5p, hsa-miR-1234-3p, hsa-miR-7161-3p, hsa-miR-371a-5p, hsa-miR-6742-3p, hsa-miR-192-5p, hsa-miR-5699-3p, hsa-miR-525-5p, hsa-miR-4804-3p, hsa-miR-8079, hsa-miR-431-5p, hsa-miR-7-1-3p, hsa-miR-377-5p, hsa-miR-6830-5p, hsa-miR-6780a-5p, hsa-miR-433-3p, hsa-miR-30a-3p, hsa-miR-497-5p, hsa-miR-552-5p, hsa-miR-7161-5p, hsa-miR-6779-5p, hsa-miR-10a-3p,
hsa-miR-136-3p, hsa-miR-6511a-5p, hsa-miR-3691-5p, hsa-miR-125b-5p, hsa-miR-1268b, hsa-miR-3157-3p, hsa-miR-5186, hsa-miR-503-3p, hsa-miR-410-3p, hsa-miR-4650-3p, hsa-miR-5586-5p, hsa-miR-5572, hsa-miR-4539, hsa-miR-6133, hsa-miR-6796-3p, hsa-miR-6819-5p, hsa-miR-3925-3p, hsa-miR-3658, hsa-miR-4434, hsa-miR-3152-5p, hsa-miR-569, hsa-miR-4427, hsa-miR-146a-3p, hsa-miR-3615, hsa-miR-6759-3p,
hsa-miR-4716-5p, hsa-miR-6720-5p, hsa-miR-5197-3p, hsa-miR-186-5p, hsa-miR-4704-5p, hsa-miR-5681a, hsa-miR-3652, hsa-miR-6789-5p, hsa-miR-3121-5p, hsa-miR-548ae-3p, hsa-miR-656-3p, hsa-miR-6792-3p, hsa-miR-454-3p, hsa-miR-30b-5p, hsa-miR-4778-3p, hsa-miR-520c-3p, hsa-miR-4266, hsa-miR-34a-5p, hsa-miR-4433a-5p, hsa-miR-3662, hsa-miR-1915-3p, hsa-miR-452-5p, hsa-miR-591, hsa-miR-96-5p, hsa-miR-5000-5p,
hsa-miR-4752, hsa-miR-3118, hsa-miR-1255b-5p, hsa-miR-1301-3p, hsa-miR-376a-3p, hsa-miR-4691-3p, hsa-miR-1264, hsa-miR-550b-3p, hsa-miR-506-3p, hsa-miR-498-5p, hsa-miR-6730-5p, hsa-miR-3911, hsa-miR-122-3p, hsa-miR-5692a, hsa-miR-6796-5p, hsa-miR-7854-3p, hsa-miR-1207-3p, hsa-miR-4265, hsa-miR-3122, hsa-miR-6733-5p, hsa-miR-3916, hsa-miR-5583-5p, hsa-miR-542-3p, hsa-miR-485-3p, hsa-miR-3686,
hsa-miR-4712-3p, hsa-miR-4774-3p, hsa-miR-6856-5p, hsa-miR-3133, hsa-miR-512-5p, hsa-miR-5701, hsa-miR-4457, hsa-miR-548av-5p, hsa-miR-550a-3p, hsa-miR-365a-3p, hsa-miR-454-5p, hsa-miR-4753-3p, hsa-miR-1229-5p, hsa-miR-6865-3p, hsa-let-7c-3p, hsa-miR-7850-5p, hsa-miR-6780b-3p, hsa-miR-192-3p, hsa-miR-181d-5p, hsa-miR-3678-3p, hsa-miR-548a-3p, hsa-miR-4480, hsa-miR-6866-5p, hsa-miR-4790-3p, hsa-miR-3674,
hsa-miR-410-5p, hsa-miR-320a-3p, hsa-miR-1271-3p, hsa-miR-3162-3p, hsa-miR-599, hsa-miR-5094, hsa-miR-7852-3p, hsa-miR-144-5p, hsa-miR-6891-5p, hsa-miR-940, hsa-miR-8068, hsa-miR-548j-3p, hsa-miR-3529-3p, hsa-miR-6514-3p, hsa-miR-5589-5p, hsa-miR-770-5p, hsa-miR-128-3p, hsa-miR-6853-5p, hsa-miR-4260, hsa-miR-520a-5p, hsa-miR-4326, hsa-miR-4794, hsa-miR-4697-3p, hsa-miR-592, hsa-miR-4521,
hsa-miR-548aq-5p, hsa-miR-424-5p, hsa-miR-2115-3p, hsa-miR-6127, hsa-miR-6854-5p, hsa-miR-502-5p, hsa-miR-4651, hsa-miR-513a-3p, hsa-miR-624-3p, hsa-miR-7853-5p, hsa-miR-603, hsa-miR-140-5p, hsa-miR-518c-5p, hsa-miR-4469, hsa-miR-6748-3p, hsa-miR-3613-3p, hsa-miR-296-5p, hsa-miR-4495, hsa-miR-2053, hsa-miR-3616-5p, hsa-miR-4328, hsa-miR-138-1-3p, hsa-miR-148b-3p, hsa-miR-374a-5p, hsa-miR-4470,
hsa-miR-1252-5p, hsa-miR-4317, hsa-miR-522-5p, hsa-miR-550b-2-5p, hsa-miR-6727-3p, hsa-miR-4748, hsa-miR-3681-3p, hsa-miR-6860, hsa-miR-1913, hsa-miR-8075, hsa-miR-1909-3p, hsa-miR-4653-5p, hsa-miR-511-3p, hsa-miR-4467, hsa-miR-4673, hsa-miR-4449, hsa-miR-4641, hsa-miR-6754-3p, hsa-miR-3156-3p, hsa-miR-4646-5p, hsa-miR-3617-5p, hsa-miR-4528, hsa-miR-4426, hsa-miR-4451, hsa-miR-149-3p,
hsa-miR-4773, hsa-miR-642b-3p, hsa-miR-197-3p, hsa-miR-3117-3p, hsa-miR-4294, hsa-miR-3151-5p, hsa-miR-107, hsa-miR-6744-3p, hsa-miR-4441, hsa-miR-30c-2-3p, hsa-miR-526b-3p, hsa-miR-3177-5p, hsa-miR-5195-3p, hsa-miR-6883-3p, hsa-let-7g-3p, hsa-miR-4683, hsa-miR-208a-5p, hsa-miR-3922-5p, hsa-miR-30b-3p, hsa-miR-6849-5p, hsa-miR-24-3p, hsa-miR-3140-3p, hsa-let-7g-5p, hsa-miR-545-3p, hsa-miR-299-3p,
hsa-miR-5189-3p, hsa-miR-5007-5p, hsa-miR-889-3p, hsa-miR-9-3p, hsa-miR-6763-5p, hsa-miR-188-5p, hsa-miR-106a-5p, hsa-miR-3692-3p, hsa-miR-642a-3p, hsa-miR-4255, hsa-miR-6080, hsa-miR-142-3p, hsa-miR-548ap-5p, hsa-miR-29c-5p, hsa-miR-6802-3p, hsa-miR-7157-5p, hsa-miR-206, hsa-miR-152-3p, hsa-miR-1179, hsa-miR-4774-5p, hsa-miR-6868-5p, hsa-miR-151b, hsa-miR-664a-3p, hsa-miR-2909, hsa-miR-6858-3p,
hsa-miR-195-5p, hsa-miR-5698, hsa-miR-5582-5p, hsa-miR-526b-5p, hsa-miR-520d-3p, hsa-miR-378a-5p, hsa-miR-196a-5p, hsa-miR-221-5p, hsa-miR-30a-5p, hsa-miR-3180-3p, hsa-miR-4286, hsa-miR-6808-3p, hsa-miR-1270, hsa-miR-2114-5p, hsa-miR-6816-5p, hsa-miR-329-3p, hsa-miR-6743-5p, hsa-miR-4689, hsa-miR-361-3p, hsa-miR-600, hsa-miR-214-3p, hsa-miR-1250-3p, hsa-miR-3613-5p, hsa-miR-4432, hsa-miR-4690-3p,
hsa-miR-5571-5p, hsa-miR-17-5p, hsa-miR-3197, hsa-miR-885-3p, hsa-miR-19a-3p, hsa-miR-6082, hsa-miR-378d, hsa-miR-4308, hsa-miR-490-5p, hsa-miR-194-5p, hsa-miR-301a-5p, hsa-miR-2392, hsa-miR-4420, hsa-miR-1304-3p, hsa-miR-518b, hsa-miR-4276, hsa-miR-4314, hsa-miR-219b-3p, hsa-miR-4789-5p, hsa-let-7a-2-3p, hsa-miR-4479, hsa-miR-4421, hsa-miR-4719, hsa-miR-6808-5p, hsa-miR-548k,
hsa-miR-4704-3p, hsa-miR-561-3p, hsa-miR-6771-3p, hsa-miR-1206, hsa-miR-4666a-3p, hsa-miR-4782-5p, hsa-miR-3145-5p, hsa-miR-199a-5p, hsa-miR-4770, hsa-miR-3147, hsa-miR-4290, hsa-miR-520f-3p, hsa-miR-5011-5p, hsa-miR-1275, hsa-miR-4639-5p, hsa-miR-6813-5p, hsa-miR-653-5p, hsa-miR-590-3p, hsa-miR-6815-3p, hsa-miR-9500, hsa-miR-6126, hsa-miR-7162-3p, hsa-miR-365a-5p, hsa-miR-183-3p, hsa-miR-6794-5p,
hsa-miR-7111-3p, hsa-miR-1288-5p, hsa-miR-550a-5p, hsa-miR-211-3p, hsa-miR-2681-5p, hsa-miR-26b-5p, hsa-miR-4438, hsa-miR-3975, hsa-miR-93-3p, hsa-miR-3682-5p, hsa-miR-10b-3p, hsa-miR-6129, hsa-miR-670-3p, hsa-miR-1237-3p, hsa-miR-6780b-5p, hsa-miR-3688-5p, hsa-miR-6757-3p, hsa-miR-28-5p, hsa-miR-8074, hsa-miR-1286, hsa-miR-585-3p, hsa-miR-4764-5p, hsa-miR-5688, hsa-miR-6841-3p, hsa-miR-509-3-5p,
hsa-miR-7157-3p, hsa-miR-519c-5p, hsa-miR-4732-3p, hsa-miR-532-5p, hsa-miR-6731-3p, hsa-miR-3163, hsa-miR-30c-5p, hsa-miR-548bb-5p, hsa-miR-5680, hsa-miR-5002-5p, hsa-miR-6826-3p, hsa-miR-105-5p, hsa-miR-643, hsa-miR-202-5p, hsa-miR-363-5p, hsa-miR-4785, hsa-miR-4789-3p, hsa-miR-6834-3p, hsa-miR-422a, hsa-miR-6793-3p, hsa-miR-548b-3p, hsa-miR-4703-3p, hsa-miR-130b-3p, hsa-miR-514b-5p, hsa-miR-3135b,
hsa-miR-371a-3p, hsa-miR-3158-5p, hsa-miR-3915, hsa-miR-6825-5p, hsa-miR-5093, hsa-miR-22-3p, hsa-miR-3132, hsa-miR-3127-3p, hsa-miR-892a, hsa-miR-4772-3p, hsa-miR-548ay-3p, hsa-miR-216a-5p, hsa-miR-195-3p, hsa-miR-6826-5p, hsa-miR-6885-3p, hsa-miR-1972, hsa-miR-324-5p, hsa-miR-6887-3p, hsa-miR-3937, hsa-miR-548ar-3p, hsa-miR-6507-5p, hsa-miR-548d-5p, hsa-miR-1185-2-3p, hsa-miR-6809-5p, hsa-miR-141-5p
